Organism: Bos taurus
Source: Gene Ontology annotations
Aspect: biological process
Evidence codes: ISS sequence or structural similarity

Genes annotated directly (1):
- IL4 (interleukin 4): involved in, ISS

GO term: positive regulation of isotype switching to IgE isotypes
Any process that activates or increases the frequency, rate or extent of isotype switching to IgE isotypes.
Identifier: GO:0048295
Synonyms: positive regulation of class switch recombination to IgE isotypes; positive regulation of class switching to IgE isotypes; positive regulation of isotype switch recombination to IgE isotypes; up regulation of isotype switching to IgE isotypes; up-regulation of isotype switching to IgE isotypes; upregulation of isotype switching to IgE isotypes
Parent terms: is a positive regulation of isotype switching; is a regulation of isotype switching to IgE isotypes
Regulates: positively regulates isotype switching to IgE isotypes
